# lung morphogenesis

Organism: Gallus gallus
Source: Gene Ontology annotations
Aspect: biological process
Evidence codes: IEA electronic annotation; ISS sequence or structural similarity

The process in which the anatomical structures of the lung are generated and organized.

Genes annotated directly (2):
- SOX11 (SRY-box 11): involved in, IEA
- TCF21 (transcription factor 21): involved in, ISS

Further genes annotated to more specific terms (3):
- CTSH (cathepsin H)
- CTSZ (cathepsin Z)
- TBX2 (T-box transcription factor 2)

Identifier: GO:0060425
Parent terms: is a animal organ morphogenesis; part of lung development
Child terms with annotated genes: epithelial tube branching involved in lung morphogenesis (3)
